Organism: Homo sapiens
Source: Enrichr library BioPlex 2017
Set type: proteins that physically interact with the named protein or belong to its complex
Resource: http://bioplex.hms.harvard.edu/

Genes (50):
- ABRAXAS1 (abraxas 1, BRCA1 A complex subunit)
- ACOT9 (acyl-CoA thioesterase 9)
- AKAP11 (A-kinase anchoring protein 11)
- ARHGEF6 (Rac/Cdc42 guanine nucleotide exchange factor 6)
- BORA (BORA aurora kinase A activator)
- CALCOCO1 (calcium binding and coiled-coil domain 1)
- FAM219A (family with sequence similarity 219 member A)
- FBXL20 (F-box and leucine rich repeat protein 20)
- FOXK1 (forkhead box K1)
- GIT1 (GIT ArfGAP 1)
- GIT2 (GIT ArfGAP 2)
- GNB1L (G protein subunit beta 1 like)
- HOOK1 (hook microtubule tethering protein 1)
- HRAS (HRas proto-oncogene, GTPase)
- INPP5A (inositol polyphosphate-5-phosphatase A)
- MCM3 (minichromosome maintenance complex component 3)
- MCMBP (minichromosome maintenance complex binding protein)
- NCOA1 (nuclear receptor coactivator 1)
- NOTCH2 (notch receptor 2)
- NOTCH3 (notch receptor 3)
- NRAS (NRAS proto-oncogene, GTPase)
- PALM (paralemmin)
- PGBD5 (piggyBac transposable element derived 5)
- PIP5K1A (phosphatidylinositol-4-phosphate 5-kinase type 1 alpha)
- PIP5K1C (phosphatidylinositol-4-phosphate 5-kinase type 1 gamma)
- PIPSL (PIP5K1A and PSMD4 like (pseudogene))
- PPP1R16A (protein phosphatase 1 regulatory subunit 16A)
- PRKACB (protein kinase cAMP-activated catalytic subunit beta)
- PRRC2C (proline rich coiled-coil 2C)
- PSKH2 (protein serine kinase H2)
- PTAR1 (protein prenyltransferase alpha subunit repeat containing 1)
- PTP4A1 (protein tyrosine phosphatase 4A1)
- PTP4A2 (protein tyrosine phosphatase 4A2)
- PXN (paxillin)
- RAB31 (RAB31, member RAS oncogene family)
- RAB40B (RAB40B, member RAS oncogene family)
- RAB40C (RAB40C, member RAS oncogene family)
- RAB5A (RAB5A, member RAS oncogene family)
- RAB6B (RAB6B, member RAS oncogene family)
- RAB7B (RAB7B, member RAS oncogene family)
- RAB9A (RAB9A, member RAS oncogene family)
- RAB9B (RAB9B, member RAS oncogene family)
- RABGGTA (Rab geranylgeranyltransferase subunit alpha)
- RAP2A (RAP2A, member of RAS oncogene family)
- RAP2C (RAP2C, member of RAS oncogene family)
- RHOBTB3 (Rho related BTB domain containing 3)
- TRIM33 (tripartite motif containing 33)
- TRMT2B (tRNA methyltransferase 2B)
- YKT6 (YKT6 vesicular SNARE protein)
- ZC3HAV1L (ZC3HAV1 like)

Gene set: RABGGTB
